Phenotype: periventricular nucleus of caudal tuberculum
Species: Danio rerio
Database: ZFIN single-gene phenotypes, by affected structure or process
Description: Diencephalic nucleus which is located between the ventral thalamus and the hypothalamus. From Neuroanatomy of the Zebrafish Brain.
Identifier: ZFA:0000408
Synonyms: periventricular nucleus of posterior tuberculum
Parent terms: is a diencephalic nucleus; part of caudal tuberculum
Aspect: zebrafish anatomy

Genes whose perturbation gives this phenotype (1):
- manf (mesencephalic astrocyte-derived neurotrophic factor): (has fewer parts of type dopaminergic neuron) WT + MO2-manf + MO3-manf ZDB-PUB-120822-5
